Transcription factor: ZNF140 (zinc finger protein 140)
Species: Homo sapiens
Database: TFLink, small- and large-scale evidence

Targets (600):
AARSD1, ABCD2, ABCF3, ABHD17A, ABHD3, ACACA, ACAT2, ACER3, ACOT7, ACOX1, ADA, ADAT1, AGMAT, AHRR, AIG1, AKAP6, ALDOA, ANGPTL6, ANK3, ANKIB1, ANKRD16, ANKRD6, ANO2, ANO3, ANO8,
ANP32A, ANXA2, AP1S3, AP2A1, AP3D1, APBA1, APEX2, APLP1, APP, AQR, ARCN1, ARHGEF3, ARID1A, ARIH1, ARL16, ARL8A, ARMC5, ARRB2, ART1, ASH1L, ASPH, ASRGL1, ATP4A, ATP6V1D, ATP8A2,
ATP8B3, ATXN7L3B, AVPR2, AZGP1, BAIAP2L1, BAP18, BCL7C, BCORL1, BLOC1S5, BLOC1S5-TXNDC5, BMI1, BMP7, BOLA1, BORCS6, BORCS7, BORCS7-ASMT, BRWD1, BTAF1, BTBD16, C1orf21, C2CD5, C5orf34, C6orf141, CACNA1C, CACUL1,
CADM4, CASP7, CAV1, CBX4, CC2D2B, CCDC85C, CCL4, CCN5, CCNI, CD160, CD164, CD300LG, CD8A, CDIP1, CDK1, CDK13, CDKN1B, CDKN3, CDS1, CEMP1, CEP120, CEP350, CEP57, CEP85, CFAP410,
CHD4, CHURC1, CHURC1-FNTB, CIT, CIZ1, CLEC5A, CLINT1, CMTR2, CNBD2, CNN3, CNTROB, COL12A1, COL6A1, COL9A1, COPS3, CP, CPA5, CPLX2, CPQ, CRYZL1, CTNNA2, CTTNBP2NL, CWC25, CYB5R2, CYP2E1,
DCAF15, DCAF16, DCUN1D5, DDN, DDX3X, DDX59, DENND3, DHDDS, DISP3, DIXDC1, DKK2, DLC1, DLG1, DNAH10, DNAH17, DNAI4, DNAJB11, DNAJB12, DNAJC10, DRAM1, DRC3, DUSP10, DUSP4, DXO, DYNC2H1,
E4F1, EARS2, ECE1, EEF1AKMT2, EFCAB7, EFHC1, EIF2S1, EIF4EBP1, ELMOD3, ELP2, EML2, ENAH, ENPP1, ERAL1, ERBB2, ERCC6L, ERLIN1, ETHE1, EVC, EXO5, EXOSC2, FAF2, FAM222B, FAM76B, FAU,
FBH1, FBXL15, FBXL5, FCHO2, FEM1C, FES, FIBP, FILIP1, FLT3, FMN2, FMO4, FNBP1, FNDC3A, FNTB, FREM2, FRMD7, FTO, FTSJ3, FUNDC1, FUT8, FYN, G3BP2, GALK2, GALNT6, GALNTL5,
GDI2, GGNBP2, GIT2, GLCE, GLG1, GLT8D2, GM2A, GMDS, GNB2, GNG4, GPR143, GSDMA, GSE1, GSR, GSTO1, GTPBP3, HACL2, HAPLN2, HEBP2, HERPUD2, HGS, HIVEP3, HNRNPF, HNRNPM, HRCT1,
HSPA12A, HSPA8, HYAL3, ICAM4, ID4, IFT122, IFT140, IGHA2, IL17RA, IL6ST, IMMP2L, IQSEC2, IRF2BP2, ISG15, ISYNA1, ITFG2, ITGB3BP, ITPR1, ITSN1, JADE2, JAK1, KANSL1, KAT5, KAT8, KATNA1,
KBTBD4, KCNAB3, KCNK1, KCNN3, KCTD7, KDM1A, KDM3A, KDM8, KDSR, KHDRBS1, KIF20B, KLC4, KLHL26, KLHL27, KRABD2, KRIT1, KSR1, LEPR, LEPROT, LIPA, LIPH, LNPEP, LRP11, LRRC73, LRRC8A,
LRRD1, LSR, LUZP1, LYSMD3, LZIC, MAML1, MAN1A2, MAN1B1, MAN2A1, MAN2C1, MANEAL, MAP1B, MAPKBP1, MARCHF8, MATK, MCC, MCM3AP, MDM2, MDN1, MED10, MED21, MEFV, MERTK, METTL16, MFSD11,
MIA3, MIB1, MICALL1, MIMS2, MKNK1, MLLT3, MOCOS, MOK, MORC3, MORN1, MPDU1, MPHOSPH9, MRPL19, MRPL49, MRPS23, MTFMT, MTFR1L, MTIF3, MTMR1, MTO1, MTRF1L, MX2, MYCBPAP, MYO18A, MYO1A,
NAPSA, NCAM1, NCAPG, NCOR2, NDEL1, NDST4, NDUFA5, NDUFAF6, NDUFS3, NFATC2, NHERF2, NID1, NKAIN1, NLE1, NMNAT1, NNT, NOL11, NOL4, NOL6, NPHS1, NPNT, NPR3, NT5E, NYAP1, ODAD1,
OLIG2, PAPSS2, PBX1, PCDHGA11, PCM1, PCNX2, PDIA5, PDXP, PEA15, PER2, PGAP3, PGAP4, PGM2, PGM3, PHACTR4, PHF14, PITX2, PLA2G15, PLCD1, PLEKHG3, PLEKHH1, PLK1, PLK2, PLS1, PNPO,
POLD3, POLR1F, PPOX, PPP1R12A, PPP1R12C, PPP1R14D, PPP1R1B, PPP2CA, PPP2R3B, PPP2R3C, PPP2R5B, PQBP1, PRELID3A, PRKAR1A, PRKCI, PRKCZ, PRORP, PRSS12, PSD, PSMA6, PSMC5, PTBP3, PTCH2, PTGES3L, PTPN2,
PURA, QPCTL, QSER1, R3HCC1L, RAB30, RAB4A, RAB4B, RABGAP1L, RAD23A, RAD54L, RAI14, RARG, RBL2, RBM15, REN, RER1, RETSAT, RFTN1, RHOQ, RIMS1, RND1, RNF121, RNF150, RNF187, RNF20,
RPA2, RPGRIP1L, RPL10A, RPL26, RPL27, RPL3, RPL36, RPS19, RPUSD2, RUNX1T1, S100A4, SAMD13, SAMD4B, SAPCD2, SASH1, SCAND1, SCN3B, SDC4, SDHD, SEC31A, SELENBP1, SEMA7A, SF3B3, SH3BP5, SH3GL1,
SIDT1, SKIC3, SLAIN1, SLC11A2, SLC22A4, SLC25A19, SLC25A45, SLC26A6, SLC35F2, SLC38A6, SLC39A6, SLC60A2, SLFN12, SMAD6, SMARCD2, SMIM7, SMO, SNRPD2, SOD2, SORBS3, SOS1, SPATS2L, SPEN, SPON1, SPOUT1,
SPRYD7, SPTAN1, SRSF2, SRSF6, ST3GAL3, ST6GAL2, STC1, STIM1, STK32B, STKLD1, STOML2, STX4, STYK1, SULT4A1, SUPT3H, SVIL, SYCE1, SYCE2, SYT17, TAFA2, TAP2, TBC1D10A, TBCCD1, TBX3, TEF,
TGFB1, THTPA, TIMM17B, TIMM8B, TLCD1, TLCD3B, TM4SF19, TMEM145, TMEM165, TMEM184C, TMEM38A, TMEM98, TMPRSS4, TMT1B, TNFRSF12A, TOB2, TOM1L2, TOMM7, TP53, TRAJ27, TRAPPC1, TRAPPC8, TRIM15, TRIM36, TRIM44,
TRIM9, TRMT10B, TRMT5, TRPM6, TTC1, TTLL6, TXNL1, UBC, UBE2E3, UBE2G1, UBE2Z, UBE3A, UBFD1, UBR4, UBR5, UNC45A, USO1, USP40, UTP4, VAV3, VKORC1, VTA1, VWA7, WBP2, WDR1,
WDR26, WDR35, WDR36, WDR7, WHR1, WNT8A, WRAP53, YAP1, YBEY, YIPF6, YWHAB, ZBED11, ZC3H7A, ZFHX2, ZFP64, ZFP82, ZGRF1, ZHX3, ZMYM5, ZNF106, ZNF155, ZNF223, ZNF224, ZNF227, ZNF230,
ZNF233, ZNF234, ZNF254, ZNF382, ZNF398, ZNF420, ZNF425, ZNF45, ZNF491, ZNF544, ZNF554, ZNF573, ZNF609, ZNF675, ZNF705A, ZNF706, ZNF724, ZNF772, ZNF775, ZNF786, ZNF799, ZNF862, ZNF879, ZSCAN26, ZSWIM6
